LINC01724
Homo sapiens, Enrichr library lncHUB lncRNA Co-Expression

Set type: genes whose expression correlates most with the named gene across public RNA-seq samples
Resource: https://amp.pharm.mssm.edu/lnchub/

Genes (100):
- AKNA (AT-hook transcription factor)
- SAMD3 (sterile alpha motif domain containing 3)
- CD86 (CD86 molecule)
- TMSB4X (thymosin beta 4 X-linked)
- CCR5 (C-C motif chemokine receptor 5)
- CYTH4 (cytohesin 4)
- ARHGAP25 (Rho GTPase activating protein 25)
- HMX2 (H6 family homeobox 2)
- GPR132 (G protein-coupled receptor 132)
- PLEKHO1 (pleckstrin homology domain containing O1)
- ARL4D (ARF like GTPase 4D)
- ARRDC5 (arrestin domain containing 5)
- IL3RA (interleukin 3 receptor subunit alpha)
- TAGAP (T cell activation RhoGTPase activating protein)
- CLEC10A (C-type lectin domain containing 10A)
- WDFY4 (WDFY family member 4)
- SAMHD1 (SAM and HD domain containing deoxynucleoside triphosphate triphosphohydrolase 1)
- CNN2 (calponin 2)
- PDCL3 (phosducin like 3)
- ARHGAP17 (Rho GTPase activating protein 17)
- CD72 (CD72 molecule)
- TIFAB (TIFA inhibitor)
- GFRA3 (GDNF family receptor alpha 3)
- IFNA13 (interferon alpha 13)
- LSP1 (lymphocyte specific protein 1)
- PIK3CG (phosphatidylinositol-4,5-bisphosphate 3-kinase catalytic subunit gamma)
- PTPRE (protein tyrosine phosphatase receptor type E)
- EVI2B (ecotropic viral integration site 2B)
- INAFM1 (InaF motif containing 1)
- TTC24 (tetratricopeptide repeat domain 24)
- RUNX1 (RUNX family transcription factor 1)
- PPP1R18 (protein phosphatase 1 regulatory subunit 18)
- ARMS2 (age-related maculopathy susceptibility 2)
- DDHD1 (DDHD domain containing 1)
- SNX20 (sorting nexin 20)
- MSL3 (MSL complex subunit 3)
- TLR9 (toll like receptor 9)
- BTLA (B and T lymphocyte associated)
- TIGIT (T cell immunoreceptor with Ig and ITIM domains)
- CLEC2D (C-type lectin domain family 2 member D)
- IRF8 (interferon regulatory factor 8)
- ALKAL2 (ALK and LTK ligand 2)
- ARHGAP30 (Rho GTPase activating protein 30)
- P2RY14 (purinergic receptor P2Y14)
- NCMAP (non-compact myelin associated protein)
- WIPF1 (WAS/WASL interacting protein family member 1)
- TRAF3IP3 (TRAF3 interacting protein 3)
- BCAS4 (breast carcinoma amplified sequence 4)
- UBXN11 (UBX domain protein 11)
- SLAMF6 (SLAM family member 6)
- FGD2 (FYVE, RhoGEF and PH domain containing 2)
- CRTAM (cytotoxic and regulatory T cell molecule)
- MCUB (mitochondrial calcium uniporter dominant negative subunit beta)
- CLEC4C (C-type lectin domain family 4 member C)
- LAIR1 (leukocyte associated immunoglobulin like receptor 1)
- PTPRC (protein tyrosine phosphatase receptor type C)
- TIPE2 (TNF alpha induced protein 8 like 2)
- CIITA (class II major histocompatibility complex transactivator)
- TLR7 (toll like receptor 7)
- NIBAN3 (niban apoptosis regulator 3)
- CYSLTR1 (cysteinyl leukotriene receptor 1)
- CD53 (CD53 molecule)
- TSLP (thymic stromal lymphopoietin)
- LILRA4 (leukocyte immunoglobulin like receptor A4)
- CCR2 (C-C motif chemokine receptor 2)
- ITGAL (integrin subunit alpha L)
- PRKCB (protein kinase C beta)
- MPEG1 (macrophage expressed 1)
- LY9 (lymphocyte antigen 9)
- CRLF3 (cytokine receptor like factor 3)
- STYXL2 (serine/threonine/tyrosine interacting like 2)
- GAPT (GRB2 binding adaptor protein, transmembrane)
- IL16 (interleukin 16)
- CCDC88A (coiled-coil and HOOK domain protein 88A)
- PLEK (pleckstrin)
- IKZF1 (IKAROS family zinc finger 1)
- DCANP1 (dendritic cell associated nuclear protein 1)
- OR5H2 (olfactory receptor family 5 subfamily H member 2)
- BCL11A (BCL11 transcription factor A)
- GUCY2D (guanylate cyclase 2D, retinal)
- CD180 (CD180 molecule)
- TMEM26 (transmembrane protein 26)
- PARP15 (poly(ADP-ribose) polymerase family member 15)
- LIMD2 (LIM domain containing 2)
- LMTK3 (lemur tail kinase 3)
- SYCP2L (synaptonemal complex protein 2 like)
- RNASE6 (ribonuclease A family member 6)
- LCP2 (lymphocyte cytosolic protein 2)
- CD48 (CD48 molecule)
- NKX2-5 (NK2 homeobox 5)
- SLF1 (SMC5/6 complex localization factor 1)
- ALPP (alkaline phosphatase, placental)
- NCKAP1L (NCK associated protein 1 like)
- FUT7 (fucosyltransferase 7)
- ARHGAP9 (Rho GTPase activating protein 9)
- PIK3CD (phosphatidylinositol-4,5-bisphosphate 3-kinase catalytic subunit delta)
- RUNX2 (RUNX family transcription factor 2)
- NIN (ninein)
- CITED4 (Cbp/p300 interacting transactivator with ED-rich tail 4)
- FCER1A (Fc epsilon receptor Ia)
